negative regulation of mRNA splicing, via spliceosome
Gallus gallus, Gene Ontology annotations

Any process that stops, prevents or reduces the rate or extent of mRNA splicing via a spliceosomal mechanism.

Identifier: GO:0048025
Synonyms: down regulation of nuclear mRNA splicing, via spliceosome; down-regulation of nuclear mRNA splicing, via spliceosome; downregulation of nuclear mRNA splicing, via spliceosome; negative regulation of nuclear mRNA splicing, via spliceosome
Parent terms: is a negative regulation of RNA splicing; is a regulation of mRNA splicing, via spliceosome; is a negative regulation of mRNA processing
Regulates: negatively regulates mRNA splicing, via spliceosome
Aspect: biological process
Evidence codes: IBA biological aspect of ancestor; IEA electronic annotation

Genes annotated directly (2):
- LOC420965 (poly(rC) binding protein 2): involved in, IBA
- PCBP4 (poly(rC) binding protein 4): involved in, IBA

Genes annotated directly: involved in, IEA (6):
- C1QBP (complement C1q binding protein)
- PTBP1 (polypyrimidine tract binding protein 1)
- RBM20 (RNA binding motif protein 20)
- RNPS1 (RNA binding protein with serine rich domain 1)
- SRSF10 (serine/arginine-rich splicing factor 10)
- SRSF6 (serine and arginine rich splicing factor 6)
